Gene list: MCL1
Species: Homo sapiens
Database: Enrichr library BioPlex 2017
Set type: proteins that physically interact with the named protein or belong to its complex
Resource: http://bioplex.hms.harvard.edu/

Genes (18):
ARG1, ASPRV1, BAK1, BAX, BBC3, BCL2L11, C5AR2, CPT2, ECM1, EDEM2, EDNRA, PRKAA1, PRKAB1, PRKAB2, RANBP6, SERPINB7, STARD9, TRIM11
